Organism: Canis lupus familiaris
Source: Gene Ontology annotations
Aspect: cellular component
Evidence codes: IBA biological aspect of ancestor; IEA electronic annotation

Genes annotated directly (3):
- LOC119868036 (ubiquitin-conjugating enzyme E2 variant 2): part of, IBA
- LOC119877539 (ubiquitin-conjugating enzyme E2 N): part of, IEA
- UBE2V1: part of, IBA; IEA

Further genes annotated to more specific terms (6):
- LOC100856010 (ubiquitin-conjugating enzyme E2 B-like)
- UBE2B
- RNF20 (ring finger protein 20)
- A0A8I3P4F1
- UBE2U
- RNF40 (ring finger protein 40)

GO term: ubiquitin conjugating enzyme complex
Any complex that possesses ubiquitin conjugating enzyme activity.
Identifier: GO:0031371
Parent terms: is a intracellular protein-containing complex; is a transferase complex
Child terms with annotated genes: UBC13-MMS2 complex (3); HULC complex (6)
